# catechol-containing compound metabolic process

Organism: Candida tropicalis MYA-3404
Source: Gene Ontology annotations
Aspect: biological process
Evidence codes: IEA electronic annotation

The chemical reactions and pathways involving a compound containing a pyrocatechol (1,2-benzenediol) nucleus or substituent.

Genes annotated directly (2):
- CTRG_00171 (uncharacterized protein): acts upstream of or within, IEA
- CTRG_01732 (uncharacterized protein): acts upstream of or within, IEA

Identifier: GO:0009712
Parent terms: is a phenol-containing compound metabolic process
Child terms with annotated genes: catechol-containing compound catabolic process (1)
